microRNA set: Jdp2
Species: Mus musculus
Database: miEAA, miRTarBase mature

microRNAs (2):
mmu-miR-1264-3p mmu-miR-129-5p
